Disease: renal fibrosis
Species: Rattus norvegicus
Database: Alliance of Genome Resources disease annotations
Description: A kidney disease that is characterized by progressive detrimental connective tissue deposition of the kidney parenchyma leading to deterioration of renal function.
Identifier: DOID:0050855
Synonyms: kidney fibrosis
Parent terms: is a kidney disease; is a Fibrosis
Child terms with annotated genes: glomerulosclerosis (61)
Evidence codes: IDA direct assay; IEA electronic annotation; IEP expression pattern; IMP mutant phenotype

Associated genes (43):
- Ace (angiotensin I converting enzyme): marker via orthology, IEA based on ACE (Hsa) | implicated, IMP PMID:10644663
- Adam17 (ADAM metallopeptidase domain 17): marker via orthology, IEA based on ADAM17 (Hsa)
- Ager (advanced glycosylation end product-specific receptor): marker via orthology, IEA based on AGER (Hsa) | implicated, IDA PMID:21704028
- Ccl3 (C-C motif chemokine ligand 3): marker, IEP PMID:21370451
- Clu (clusterin): implicated, IMP PMID:22052058
- Col3a1 (collagen type III alpha 1 chain): marker, IEP PMID:20610530
- Crp (C-reactive protein): implicated via orthology, IEA based on CRP (Hsa)
- Cybb (cytochrome b-245 beta chain): marker, IEP PMID:22568654 | marker via orthology, IEA based on CYBB (Hsa)
- Cygb (cytoglobin): implicated, IMP PMID:20719976
- Cyp2j16 (cytochrome P450, family 2, subfamily j, polypeptide 16): implicated via orthology, IEA based on CYP2J2 (Hsa)
- Cyp2j3 (cytochrome P450, family 2, subfamily j, polypeptide 3): implicated via orthology, IEA based on CYP2J2 (Hsa)
- Cyp2j4 (cytochrome P450, family 2, subfamily j, polypeptide 4): implicated via orthology, IEA based on CYP2J2 (Hsa)
- Ece1 (endothelin converting enzyme 1): marker, IEP PMID:11078391
- Ednra (endothelin receptor type A): marker, IEP PMID:11078391
- Egfr (epidermal growth factor receptor): implicated via orthology, IEA based on Egfr (Dme)
- Eng (endoglin): implicated, IDA PMID:15475654 | marker, IEP PMID:16440600
- Epo (erythropoietin): implicated via orthology, IEA based on EPO (Hsa)
- Erbb2 (erb-b2 receptor tyrosine kinase 2): implicated via orthology, IEA based on Egfr (Dme)
- Erbb3 (erb-b2 receptor tyrosine kinase 3): implicated via orthology, IEA based on Egfr (Dme)
- Erbb4 (erb-b2 receptor tyrosine kinase 4): implicated via orthology, IEA based on Egfr (Dme)
- Fcar (Fc alpha receptor): implicated via orthology, IEA based on FCAR (Hsa)
- Gclm (glutamate cysteine ligase, modifier subunit): marker, IEP PMID:21152904
- Gfer (growth factor, augmenter of liver regeneration): implicated via orthology, IEA based on GFER (Hsa)
- Gpr21 (G protein-coupled receptor 21): implicated via orthology, IEA based on DopEcR (Dme)
- Gpr52 (G protein-coupled receptor 52): implicated via orthology, IEA based on DopEcR (Dme)
- Ifng (interferon gamma): implicated, IDA PMID:10594787
- Kras (KRAS proto-oncogene, GTPase): implicated, IMP PMID:22074740
- Lepr (leptin receptor): implicated, IMP PMID:27465994; IMP (Lepr<em2Mcwi>) PMID:27465994
- Mapk1 (mitogen activated protein kinase 1): implicated, IMP PMID:21530658 | marker, IEP PMID:23698112
- Mir542 (microRNA 542): implicated, IDA PMID:32470449 | marker, IEP PMID:32470449
- Mmp1 (matrix metallopeptidase 1): implicated via orthology, IEA based on MMP1 (Hsa)
- Mmp1b (matrix metallopeptidase 1b (interstitial collagenase)): implicated via orthology, IEA based on MMP1 (Hsa)
- Mmp9 (matrix metallopeptidase 9): marker, IEP PMID:23006043
- Ncf2 (neutrophil cytosolic factor 2): implicated, IMP PMID:22326221; IMP (Ncf2<em1Mcwi>) PMID:22326221
- Ppargc1a (PPARG coactivator 1 alpha): marker, IEP PMID:21784897
- Resp18 (regulated endocrine-specific protein 18): implicated, IMP PMID:29570433; IMP (Resp18<em2Mcwi>) PMID:29570433
- Serpine1 (serpin family E member 1): implicated, IDA PMID:27018336 | marker, IEP PMID:26869361
- Stat6 (signal transducer and activator of transcription 6): implicated, IMP PMID:15647835
- Tgfb1 (transforming growth factor, beta 1): marker, IEP PMID:15007308 | implicated, IMP PMID:23249995
- Tgfbi (transforming growth factor, beta induced): marker, IEP PMID:15007308
- Tlr2 (toll-like receptor 2): implicated, IMP PMID:22777483
- Tlr4 (toll-like receptor 4): implicated, IMP PMID:22777483
- Xdh (xanthine dehydrogenase): implicated, IMP PMID:22350467

Shown not to apply (1):
- Ifng : not implicated, IDA PMID:8289579

Further genes annotated to more specific terms (56):
Spp1, Actn1, Actr3, Apol2, Ppp3ca, Lipc, Trim8, Hspb1, Casp9, Apol7al1, Pla2g7, Il1b, Pax2, Hbegf, Cmas, Nphs2, Plce1, Angpt2, Shc1, Srgap1, Crb2, Shh, Mmp2, Anlnl1, Actn4,
Actn3, Myo9a, Anln, Rgs2, Agt, Anxa5, Vldlr, Plekha7, Agtr1a, Nr3c1, LOC120093819, Rnls, Apol7bl1, Cd2ap, Actn2, Inf2, Ppp3cb, Plaur, Tnfaip2, Apol9a, Agtr2, Apoe, Rap1gap, Hr, Vwf,
Pparg, Tmem63c, Lpl, Myo1e, Trpc6, Pias1
